Organism: Homo sapiens
Source: GeneSigDB
Tissue: Leukemia
Study organism: Human
Platform: affy_U133A
Source paper: PMID 18722011, SuppTable2d1

Genes (8):
ELOC, CYLD, BRAP, MAP1LC3B, MEX3C, UBA1, USPL1, MUL1

Signature: Leukemia_Sanchez-Guijo08_08genes
SuppTable2d Genes related to ubiquitination
